Transcription factor: ZNF579 (zinc finger protein 579)
Species: Homo sapiens
Database: ChEA3 tissue library, innate immunity
Content: genes co-expressed with the factor in samples of this tissue

Co-expressed genes (300):
MCRIP2, CTU1, NENF, GADD45GIP1, CTD-2192J16.22, FAM50A, HRAS, DPP7, MZT2B, EVA1B, DAPK3, MCRIP1, TFPT, ZFPM1, WASH3P, RP4-583P15.15, CDC34, PPAN, FAAP20, MAP2K2, TMUB1, ARFGAP1, TMEM79, MBD3, GFER,
SCX, HOMER3, RP11-710M11.1, CFD, AC110615.1, SERTAD1, RNASEK-C17orf49, AP5Z1, B3GALT6, ELMO3, POLR2L, CYBA, METRNL, UBE2J2, FBXL15, RP9, DNASE1L2, TSSC4, EDF1, RHBDD3, PPP4C, E4F1, IFI27L2, AURKAIP1, MRPL41,
XAB2, TPGS1, SIRT6, RP11-435I10.4, VPS18, CFAP410, MRPL28, CHMP6, MRPL23, TPRA1, LTC4S, SDHAF2, PTDSS2, SGTA, MMP24OS, STARD10, RRP1, MOB2, C1QA, BRMS1, DNLZ, CCDC124, GPATCH3, DOHH, CCDC152,
TMEM265, SNF8, RP13-512J5.1, MMACHC, SPATA2L, RBM42, EMP3, FO538757.1, STUB1, NDUFB11, SLC66A2, OR2AT1P, BCL7C, WASH6P, ZNF428, C11orf68, INAFM1, MRPL54, RPL3P4, AP003419.11, RILP, NFKBIB, NDUFA11, NUDT14, LENG9,
PQBP1, ZNF784, FKBP2, TRMU, ZGLP1, ZNF580, NICOL1, GS1-393G12.13, RNASE1, RP11-134F2.8, MSRB2, CLEC11A, RENBP, CHMP4B, ADRM1, ANKDD1A, SPHK1, CISD3, NDUFS6, COPRS, STX4, NSUN5P2, LENG1, LAGE3, TUSC2,
HSD17B14, AKAP8L, ZGPAT, VPS4A, NKX6-2, CPTP, RP11-178C3.1, ALYREF, SAMD11, EGLN2, CCDC137, JOSD2, PSMC1, ASPSCR1, TEN1-CDK3, CLTB, ARL6IP4, ZNF358, SCAF1, AC006011.4, PHKG1, SAT2, TECRP1, CENPB, MRPS2,
GTF2IRD1P1, CTD-2510F5.6, ATOX1, ADAT3, SLC5A2, CEMP1, NDUFA13, S100A4, UBXN11, MRGBP, SLC2A8, ATAD3B, USE1, ZNF787, MPDU1, CLEC3B, TMEM200B, OSGIN1, RP11-315D16.2, HDAC11, EXOSC4, PMFBP1, CCDC61, NPC2, FUOM,
MRPL20, WASHC1, SELENOO, FXYD5, CTSF, ILKAP, RP11-81A22.5, A1BG, ZNF593, EIF4EBP3, DTX1, SMARCE1P6, LIN37, MGMT, COPS9, AP2S1, SWI5, RFNG, ADAP1, SLX9, LAMTOR4, B3GAT3, EEF1D, CHMP1A, THAP3,
NANOS3, NFKBIL1, TREH, CST3, PBDC1, BLOC1S1, PET100, NUDT1, PDRG1, CNTD1, ELOB, FZR1, COA8, YIPF2, PES1, TNNC2, TOM1, ZNF205, NPFF, SEM1, AC002398.9, CHCHD10, AGAP3, DUSP23, BBLN,
BGLAP, ROM1, ATG4D, GSTO1, TREX2, TMEM259, SAP30BP, TMEM222, SMG9, SCAND1, TEN1, CCDC12, RPS9, LYSMD4, MYL5, NFKBIE, VEGFB, RP9P, PPP2R2D, CIAO2B, CD2BP2, FASTK, SERF2, DGAT1, ZNF598,
TRAPPC1, GNPTG, UBA52, TSPAN4, AAMDC, MTCP1, TSR3, KCNN4, SLC66A1, ZSCAN5DP, OTOA, TMEM115, TRAPPC6A, CHMP2A, TIMM9, YJU2, COX6B1, TMEM160, PRR5, ZNHIT2, PSCA, CTC-260F20.3, BMP8A, COMMD4, BAX,
SPNS1, ABHD17A, SDSL, BUD31, WDR13, RASA4B, PUS1, DDRGK1, CLTA, ZNF444, AP000347.4, C1orf50, NOC4L, ARSA, SCNN1D, ORAI1, ATP5F1D, RP1-228P16.1, SEMA6B, PHPT1, CCM2, MICALL2, SNX22, BAD, MRNIP
